GO term: intracellular membrane-bounded organelle
Species: Danio rerio
Database: Gene Ontology annotations
Description: Organized structure of distinctive morphology and function, bounded by a single or double lipid bilayer membrane and occurring within the cell. Includes the nucleus, mitochondria, plastids, vacuoles, and vesicles. Excludes the plasma membrane.
Identifier: GO:0043231
Synonyms: intracellular membrane-enclosed organelle
Parent terms: is a membrane-bounded organelle; is a intracellular organelle
Child terms with annotated genes: nucleus (4050); mitochondrion (803); vacuole (306); endoplasmic reticulum (811); endoplasmic reticulum-Golgi intermediate compartment (32); Golgi apparatus (661); cis-Golgi network (12); microbody (69); intracellular vesicle (804); omegasome (1)
Aspect: cellular component
Further genes annotated only to more specific terms: 6599
Evidence codes: IDA direct assay; ISS sequence or structural similarity

Genes annotated directly (3):
- aspnat (aspartate N-acetyltransferase): located in, ISS
- or91a3 (odorant receptor, family 91, subfamily A, member 3): located in, IDA PMID:21124770
- spata18 (spermatogenesis associated 18): located in, ISS
